Disease: cryptogenic organizing pneumonia
Species: Homo sapiens
Database: Alliance of Genome Resources disease annotations
Description: An idiopathic interstitial pneumonia characterized by lung inflammation and scarring that obstructs the small airways and air sacs of the lungs (alveoli). A flu-like illness, with a cough, fever, a feeling of illness (malaise), fatigue, and weight loss, heralds the onset in about 50% of people. Frequent presence of crackling sounds (called Velcro crackles) when the doctor listens with a stethoscope.
Identifier: DOID:0050157
Synonyms: BOOP; bronchiolitis obliterans organising pneumonia; bronchiolitis obliterans organizing pneumonia; cryptogenic organising pneumonia; Cryptogenic organising pneumonitis; Cryptogenic Organizing Pneumonias
Parent terms: is a idiopathic interstitial pneumonia; is a Organizing Pneumonia
Evidence codes: IEP expression pattern

Associated genes (2):
- TNFRSF1B (TNF receptor superfamily member 1B): marker, IEP PMID:21144722
- TNFRSF1A (TNF receptor superfamily member 1A): marker, IEP PMID:21144722
